Organism: Homo sapiens
Source: Human Phenotype Ontology gene annotations

Genes with this phenotype in their diseases (105):
- ACTA1 (actin alpha 1, skeletal muscle): Severe congenital nemaline myopathy (ORPHA:171430, occasional)
- ADGRG6 (adhesion G protein-coupled receptor G6): lethal congenital contracture syndrome 9 (OMIM:616503, 1/4)
- ALDH18A1 (aldehyde dehydrogenase 18 family member A1): cutis laxa, autosomal dominant 3 (OMIM:616603, 5/8); ALDH18A1-related de Barsy syndrome (OMIM:219150); Autosomal dominant cutis laxa (ORPHA:90348, occasional)
- ALG13 (ALG13 UDP-N-acetylglucosaminyltransferase subunit): ALG13-CDG (ORPHA:324422, occasional)
- ALG3 (ALG3 alpha-1,3- mannosyltransferase): ALG3-congenital disorder of glycosylation (OMIM:601110)
- ANKLE2 (ankyrin repeat and LEM domain containing 2): microcephaly 16, primary, autosomal recessive (OMIM:616681, 11/12)
- AP4M1 (adaptor related protein complex 4 subunit mu 1): hereditary spastic paraplegia 50 (OMIM:612936, 4/5)
- ATAD1 (ATPase family AAA domain containing 1): hyperekplexia 4 (OMIM:618011)
- B3GALT6 (beta-1,3-galactosyltransferase 6): B3GALT6-related spondylodysplastic Ehlers-Danlos syndrome (ORPHA:536467, frequent)
- BAZ1B (bromodomain adjacent to zinc finger domain 1B): Williams syndrome (ORPHA:904, occasional)
- BICD2 (BICD cargo adaptor 2): spinal muscular atrophy, lower extremity-predominant, 2b, prenatal onset, autosomal dominant (OMIM:618291, 1/2)
- BLTP1 (bridge-like lipid transfer protein family member 1): Alkuraya-Kucinskas syndrome (OMIM:617822)
- BUD23 (BUD23 rRNA methyltransferase and ribosome maturation factor): Williams syndrome (ORPHA:904, occasional)
- CHASERR (CHD2 adjacent suppressive regulatory RNA): neurodevelopmental disorder with dysmorphic facies, absent speech and ambulation, and brain abnormalities (OMIM:621012, 1/1)
- CHST11 (carbohydrate sulfotransferase 11): osteochondrodysplasia, brachydactyly, and overlapping malformed digits (OMIM:618167, 4/10)
- CHST14 (carbohydrate sulfotransferase 14): Ehlers-Danlos syndrome, musculocontractural type 1 (OMIM:601776)
- CLIP2 (CAP-Gly domain containing linker protein 2): Williams syndrome (ORPHA:904, occasional)
- COG7 (component of oligomeric golgi complex 7): COG7-congenital disorder of glycosylation (OMIM:608779, 3/3); COG7-CDG (ORPHA:79333, occasional)
- COL12A1 (collagen type XII alpha 1 chain): Ullrich congenital muscular dystrophy (ORPHA:75840, frequent); Myopathic Ehlers-Danlos syndrome (ORPHA:536516, occasional)
- COL6A1 (collagen type VI alpha 1 chain): Ullrich congenital muscular dystrophy (ORPHA:75840, frequent)
- COL6A2 (collagen type VI alpha 2 chain): Ullrich congenital muscular dystrophy (ORPHA:75840, frequent); Ullrich congenital muscular dystrophy 1B (OMIM:620727, 1/7)
- COL6A3 (collagen type VI alpha 3 chain): Ullrich congenital muscular dystrophy (ORPHA:75840, frequent)
- CREBBP (CREB binding lysine acetyltransferase): Rubinstein-Taybi syndrome due to CREBBP mutations (ORPHA:353277, occasional)
- CRLF1 (cytokine receptor like factor 1): Cold-induced sweating syndrome 1 (OMIM:272430)
- CRPPA (CDP-L-ribitol pyrophosphorylase A): muscular dystrophy-dystroglycanopathy (congenital with brain and eye anomalies), type A, 7 (OMIM:614643)
- DLK1 (delta like non-canonical Notch ligand 1): Kagami-Ogata syndrome due to paternal uniparental disomy of chromosome 14 (ORPHA:96334, occasional)
- DNAJC30 (DnaJ heat shock protein family (Hsp40) member C30): Williams syndrome (ORPHA:904, occasional)
- DPH2 (diphthamide biosynthesis 2): developmental delay with short stature, dysmorphic facial features, and sparse hair 2 (OMIM:620062, 1/3)
- DSE (dermatan sulfate epimerase): Ehlers-Danlos syndrome, musculocontractural type 2 (OMIM:615539, 1/1)
- DST (dystonin): congenital myopathy 29 (OMIM:621510, 7/7)
- ECEL1 (endothelin converting enzyme like 1): distal arthrogryposis type 5D (OMIM:615065)
- EIF4H (eukaryotic translation initiation factor 4H): Williams syndrome (ORPHA:904, occasional)
- ELN (elastin): Williams syndrome (ORPHA:904, occasional); Autosomal dominant cutis laxa (ORPHA:90348, occasional)
- EP300 (EP300 lysine acetyltransferase): Rubinstein-Taybi syndrome due to EP300 haploinsufficiency (ORPHA:353284, very rare)
- EPB41L1 (erythrocyte membrane protein band 4.1 like 1): intellectual disability, autosomal dominant 11 (OMIM:614257, 2/11)
- ERCC1 (ERCC excision repair 1, endonuclease non-catalytic subunit): cerebrooculofacioskeletal syndrome 4 (OMIM:610758, 1/1)
- EXOSC9 (exosome component 9): pontocerebellar hypoplasia, type 1D (OMIM:618065, 1/3)
- FBLN5 (fibulin 5): Autosomal dominant cutis laxa (ORPHA:90348, occasional)
- FBN1 (fibrillin 1): Neonatal Marfan syndrome (ORPHA:284979, very frequent)
- FBN2 (fibrillin 2): congenital contractural arachnodactyly (OMIM:121050, 42/90)
- FILIP1 (filamin A interacting protein 1): neuromuscular disorder, congenital, with dysmorphic facies (OMIM:620775, 1/5)
- FKBP6 (FKBP prolyl isomerase family member 6 (inactive)): Williams syndrome (ORPHA:904, occasional)
- GNB1 (G protein subunit beta 1): intellectual developmental disorder, autosomal dominant 42 (OMIM:616973, 1/13)
- GON7 (GON7 subunit of KEOPS complex): Galloway-Mowat syndrome (ORPHA:2065, occasional)
- GPKOW (G-patch domain and KOW motifs): Lethal intrauterine growth restriction-cortical malformation-congenital contractures syndrome (ORPHA:2570, occasional)
- GTF2I (general transcription factor IIi): Williams syndrome (ORPHA:904, occasional)
- GTF2IRD1 (GTF2I repeat domain containing 1): Williams syndrome (ORPHA:904, occasional)
- GTF2IRD2 (GTF2I repeat domain containing 2): Williams syndrome (ORPHA:904, occasional)
- KATNB1 (katanin regulatory subunit B1): Lissencephaly syndrome, Norman-Roberts type (ORPHA:89844, occasional)
- KCNH1 (potassium voltage-gated channel subfamily H member 1): Temple-Baraitser syndrome (OMIM:611816, 6/6)
- KLHL40 (kelch like family member 40): Severe congenital nemaline myopathy (ORPHA:171430, occasional)
- KLHL41 (kelch like family member 41): Severe congenital nemaline myopathy (ORPHA:171430, occasional)
- L1CAM (L1 cell adhesion molecule): X-linked complicated spastic paraplegia type 1 (ORPHA:306617, occasional); MASA syndrome (OMIM:303350); X-linked hydrocephalus with stenosis of the aqueduct of Sylvius (OMIM:307000, 1/5); 1 more
- LAGE3 (L antigen family member 3): Galloway-Mowat syndrome (ORPHA:2065, occasional)
- LIFR (LIF receptor subunit alpha): Stüve-Wiedemann syndrome 1 (OMIM:601559)
- LIMK1 (LIM domain kinase 1): Williams syndrome (ORPHA:904, occasional)
- LMOD3 (leiomodin 3): Severe congenital nemaline myopathy (ORPHA:171430, occasional)
- MED25 (mediator complex subunit 25): Basel-Vanagaite-Smirin-Yosef syndrome (ORPHA:464738, occasional)
- MEG3 (maternally expressed 3): Kagami-Ogata syndrome due to paternal uniparental disomy of chromosome 14 (ORPHA:96334, occasional)
- METTL27 (methyltransferase like 27): Williams syndrome (ORPHA:904, occasional)
- MOCS3 (molybdenum cofactor synthesis 3): Molybdenum cofactor deficiency, type B2 (OMIM:621373, 1/1)
- MSL3 (MSL complex subunit 3): Basilicata-Akhtar syndrome (OMIM:301032, 1/16)
- MYBPC1 (myosin binding protein C1): Distal arthrogryposis type 1 (ORPHA:1146, very frequent)
- MYH3 (myosin heavy chain 3): Freeman-Sheldon syndrome (OMIM:193700); distal arthrogryposis type 2B3 (OMIM:618436, 3/3); Sheldon-Hall syndrome (ORPHA:1147, very frequent); 1 more
- MYL11 (myosin light chain 11): arthrogryposis, distal, type 1C (OMIM:619110, 2/15)
- NALCN (sodium leak channel, non-selective): Congenital limbs-face contractures-hypotonia-developmental delay syndrome (ORPHA:562528, frequent); congenital contractures of the limbs and face, hypotonia, and developmental delay (OMIM:616266, 14/14); Sheldon-Hall syndrome (ORPHA:1147, very frequent); 1 more
- NCF1 (neutrophil cytosolic factor 1): Williams syndrome (ORPHA:904, occasional)
- NDE1 (nudE neurodevelopment protein 1): Lissencephaly syndrome, Norman-Roberts type (ORPHA:89844, occasional)
- NEB (nebulin): Severe congenital nemaline myopathy (ORPHA:171430, occasional); arthrogryposis multiplex congenita-6 (OMIM:619334, 1/5)
- NEK9 (NIMA related kinase 9): NEK9-related lethal skeletal dysplasia (OMIM:617022, 2/4)
- NUP107 (nucleoporin 107): Galloway-Mowat syndrome (ORPHA:2065, occasional)
- NUP133 (nucleoporin 133): Galloway-Mowat syndrome (ORPHA:2065, occasional)
- OSGEP (O-sialoglycoprotein endopeptidase): Galloway-Mowat syndrome (ORPHA:2065, occasional)
- PCGF2 (polycomb group ring finger 2): turnpenny-fry syndrome (OMIM:618371)
- PHGDH (phosphoglycerate dehydrogenase): 3-phosphoglycerate dehydrogenase deficiency, infantile/juvenile form (ORPHA:79351, occasional); PHGDH deficiency (OMIM:601815)
- PIGY (phosphatidylinositol glycan anchor biosynthesis class Y): hyperphosphatasia with impaired intellectual development syndrome 6 (OMIM:616809, 1/2)
- RBM8A (RNA binding motif protein 8A): Thrombocytopenia-absent radius syndrome (ORPHA:3320, occasional); thrombocytopenia-absent radius syndrome (OMIM:274000, 1/1)
- RELN (reelin): Lissencephaly syndrome, Norman-Roberts type (ORPHA:89844, occasional)
- RFC2 (replication factor C subunit 2): Williams syndrome (ORPHA:904, occasional)
- RFT1 (RFT1 glycolipid translocator homolog): RFT1-congenital disorder of glycosylation (OMIM:612015, 2/2)
- RNU4-2 (RNA, U4 small nuclear 2): neurodevelopmental disorder with hypotonia, brain anomalies, distinctive facies, and absent language (OMIM:620851, 1/49)
- RTL1 (retrotransposon Gag like 1): Kagami-Ogata syndrome due to paternal uniparental disomy of chromosome 14 (ORPHA:96334, occasional)
- SHMT2 (serine hydroxymethyltransferase 2): neurodevelopmental disorder with cardiomyopathy, spasticity, and brain abnormalities (OMIM:619121, 1/5)
- SLC35B2 (solute carrier family 35 member B2): leukodystrophy, hypomyelinating, 26, with chondrodysplasia (OMIM:620269, 1/2)
- SLC9A6 (solute carrier family 9 member A6): Christianson syndrome (OMIM:300243); Christianson syndrome (ORPHA:85278, frequent)
- SMPD4 (sphingomyelin phosphodiesterase 4): neurodevelopmental disorder with microcephaly, arthrogryposis, and structural brain anomalies (OMIM:618622, 1/21)
- STUB1 (STIP1 homology and U-box containing protein 1): Autosomal recessive cerebellar ataxia due to STUB1 deficiency (ORPHA:412057, frequent)
- STX1A (syntaxin 1A): Williams syndrome (ORPHA:904, occasional)
- SYNE1 (spectrin repeat containing nuclear envelope protein 1): arthrogryposis multiplex congenita 3, myogenic type (OMIM:618484, 1/1); Autosomal recessive myogenic arthrogryposis multiplex congenita (ORPHA:319332, occasional)
- TAPT1 (transmembrane anterior posterior transformation 1): complex lethal osteochondrodysplasia (OMIM:616897)
- TBL2 (transducin beta like 2): Williams syndrome (ORPHA:904, occasional)
- TDO2 (tryptophan 2,3-dioxygenase): familial hypertryptophanemia (OMIM:600627)
- TGDS (TDP-glucose 4,6-dehydratase): Catel-Manzke syndrome (OMIM:616145, 1/5)
- TMEM270 (transmembrane protein 270): Williams syndrome (ORPHA:904, occasional)
- TNNI2 (troponin I2, fast skeletal type): Sheldon-Hall syndrome (ORPHA:1147, very frequent); Distal arthrogryposis type 1 (ORPHA:1146, very frequent)
- TNNT3 (troponin T3, fast skeletal type): arthrogryposis, distal, type 2B2 (OMIM:618435); Sheldon-Hall syndrome (ORPHA:1147, very frequent); Distal arthrogryposis type 1 (ORPHA:1146, very frequent)
- TOR1A (torsin family 1 member A): arthrogryposis multiplex congenita 5 (OMIM:618947, 1/1)
- TP53RK (TP53 regulating kinase): Galloway-Mowat syndrome (ORPHA:2065, occasional)
- TPM2 (tropomyosin 2): arthrogryposis, distal, type 1A (OMIM:108120); Sheldon-Hall syndrome (ORPHA:1147, very frequent); Distal arthrogryposis type 1 (ORPHA:1146, very frequent)
- TPRKB (TP53RK binding protein): Galloway-Mowat syndrome (ORPHA:2065, occasional)
- VPS37D (VPS37D subunit of ESCRT-I): Williams syndrome (ORPHA:904, occasional)
- WDR4 (WDR4 tRNA N7-guanosine methyltransferase non-catalytic subunit): Galloway-Mowat syndrome (ORPHA:2065, occasional)
- WDR73 (WD repeat domain 73): Galloway-Mowat syndrome (ORPHA:2065, occasional)
- YRDC (yrdC N6-threonylcarbamoyltransferase domain containing): Galloway-Mowat syndrome (ORPHA:2065, occasional)
- ZEB2 (zinc finger E-box binding homeobox 2): Mowat-Wilson syndrome due to a ZEB2 point mutation (ORPHA:261552, occasional); Mowat-Wilson syndrome due to monosomy 2q22 (ORPHA:261537, occasional)

Phenotype: Adducted thumb
In the resting position, the tip of the thumb is on, or near, the palm, close to the base of the fourth or fifth finger.
Identifier: HP:0001181
Synonyms: Adducted thumbs; Inward turned thumb; Thumb-in-palm deformity; Thumb-in-palm pattern
Parent terms: is a Abnormal thumb morphology
